Organism: Homo sapiens
Source: DGIdb

Targets (37):
- ATP2C1 (ATPase secretory pathway Ca2+ transporting 1): TEND, TdgClinicalTrial
- ATP5F1D (ATP synthase F1 subunit delta): TEND, TdgClinicalTrial
- CACNA1S (calcium voltage-gated channel subunit alpha1 S): PharmGKB
- CYP2E1 (cytochrome P450 family 2 subfamily E member 1): PharmGKB
- CYP3A4 (cytochrome P450 family 3 subfamily A member 4): PharmGKB
- DUX1 (double homeobox 1): PharmGKB
- FASTKD3 (FASTK mitochondrial RNA regulator 3): PharmGKB
- GABRA1 (gamma-aminobutyric acid type A receptor subunit alpha1): positive modulator; ChEMBL, TEND, TdgClinicalTrial
- GABRA2 (gamma-aminobutyric acid type A receptor subunit alpha2): positive modulator; ChEMBL, PharmGKB
- GABRA3 (gamma-aminobutyric acid type A receptor subunit alpha3): positive modulator; ChEMBL
- GABRA4 (gamma-aminobutyric acid type A receptor subunit alpha4): positive modulator; ChEMBL
- GABRA5 (gamma-aminobutyric acid type A receptor subunit alpha5): positive modulator; ChEMBL
- GABRA6 (gamma-aminobutyric acid type A receptor subunit alpha6): positive modulator; ChEMBL
- GABRB1 (gamma-aminobutyric acid type A receptor subunit beta1): positive modulator; ChEMBL
- GABRB2 (gamma-aminobutyric acid type A receptor subunit beta2): positive modulator; ChEMBL
- GABRB3 (gamma-aminobutyric acid type A receptor subunit beta3): positive modulator; ChEMBL
- GABRD (gamma-aminobutyric acid type A receptor subunit delta): positive modulator; ChEMBL
- GABRE (gamma-aminobutyric acid type A receptor subunit epsilon): positive modulator; ChEMBL
- GABRG1 (gamma-aminobutyric acid type A receptor subunit gamma1): positive modulator; ChEMBL
- GABRG2 (gamma-aminobutyric acid type A receptor subunit gamma2): positive modulator; ChEMBL
- GABRG3 (gamma-aminobutyric acid type A receptor subunit gamma3): positive modulator; ChEMBL
- GABRP (gamma-aminobutyric acid type A receptor subunit pi): positive modulator; ChEMBL
- GABRQ (gamma-aminobutyric acid type A receptor subunit theta): positive modulator; ChEMBL
- GLRA1 (glycine receptor alpha 1): positive modulator; ChEMBL, TEND, TdgClinicalTrial
- GLRB (glycine receptor beta): positive modulator; ChEMBL
- GRIA1 (glutamate ionotropic receptor AMPA type subunit 1): TEND, TdgClinicalTrial
- GRIN2B (glutamate ionotropic receptor NMDA type subunit 2B): PharmGKB
- GSTP1 (glutathione S-transferase pi 1): PharmGKB
- KCNA1 (potassium voltage-gated channel subfamily A member 1): TEND, TdgClinicalTrial
- KCNK10 (potassium two pore domain channel subfamily K member 10): potentiator; ChEMBL
- KCNK18 (potassium two pore domain channel subfamily K member 18): potentiator; ChEMBL
- KCNK2 (potassium two pore domain channel subfamily K member 2): potentiator; ChEMBL, PharmGKB
- KCNK3 (potassium two pore domain channel subfamily K member 3): potentiator; ChEMBL, PharmGKB
- KCNK9 (potassium two pore domain channel subfamily K member 9): potentiator; ChEMBL
- MT-ND1 (mitochondrially encoded NADH dehydrogenase 1): TEND, TdgClinicalTrial
- MTRR (5-methyltetrahydrofolate-homocysteine methyltransferase reductase): PharmGKB
- RYR1 (ryanodine receptor 1): FDA

Compound: SEVOFLURANE
